# Methemoglobinemia, Beta-Globin Type

Organism: Homo sapiens
Source: Rat Genome Database disease ontology annotations
Evidence codes: IAGP association of genotype and phenotype

Genes annotated directly (3):
- HBB (hemoglobin subunit beta): IAGP from ClinVar; IAGP from OMIM; IAGP from ClinVar PMID:10846826; 14 more
- LOC106099062: IAGP from ClinVar PMID:11425418; IAGP from ClinVar PMID:24099628
- LOC107133510: IAGP from ClinVar PMID:24099628

Identifier: DOID:9000792
Synonyms: erythremia, beta-globin type; methemoglobinemia, beta type
Parent terms: is a methemoglobinemia
